Organism: Homo sapiens
Source: Probes & Drugs

Targets (35):
- PHPT1 (phosphohistidine phosphatase 1): covalent; biochemical pActivity 4.74
- REP: biochemical pActivity 5.96
- MAPT (microtubule associated protein tau): biochemical pActivity 4.88
- FBXO3 (F-box protein 3): biochemical pActivity 4.75
- ABCC3 (ATP binding cassette subfamily C member 3): cellular pActivity 4.02
- CYP2C9 (cytochrome P450 family 2 subfamily C member 9): biochemical pActivity 6.2
- ATM (ATM serine/threonine kinase): biochemical pActivity 4.4
- LMNA (lamin A/C): biochemical pActivity 5.4
- ABHD5 (abhydrolase domain containing 5, lysophosphatidic acid acyltransferase): biochemical pActivity 5.32
- PLIN5 (perilipin 5): biochemical pActivity 5.32
- TSHR (thyroid stimulating hormone receptor): biochemical pActivity 4.8
- ABCC2 (ATP binding cassette subfamily C member 2): cellular pActivity 5.42
- AKR1B1 (aldo-keto reductase family 1 member B): biochemical pActivity 5.94
- ALDH1A1 (aldehyde dehydrogenase 1 family member A1): biochemical pActivity 4.62
- MAP2K6 (mitogen-activated protein kinase kinase 6): covalent; biochemical pActivity 5.21
- NPSR1 (neuropeptide S receptor 1): biochemical pActivity 4.9
- SLC12A1 (solute carrier family 12 member 1): inhibitor; drug target
- GSTO1 (glutathione S-transferase omega 1): biochemical pActivity 4.6
- GROL: biochemical pActivity 5.3
- GALE (UDP-galactose-4-epimerase): biochemical pActivity 4.85
- GROS: biochemical pActivity 5.3
- HSPE1 (heat shock protein family E (Hsp10) member 1): biochemical pActivity 5.07
- FFP: biochemical pActivity 4.65
- RORC (RAR related orphan receptor C): biochemical pActivity 4.65
- MGST3 (microsomal glutathione S-transferase 3): biochemical pActivity 5.74
- GSTA1 (glutathione S-transferase alpha 1): biochemical pActivity 5.3
- GSTP1 (glutathione S-transferase pi 1): inhibitor; biochemical pActivity 5.4; cellular pActivity 5.47
- TGR: biochemical pActivity 4.45
- HTT (huntingtin): biochemical pActivity 5.25
- HSPD1 (heat shock protein family D (Hsp60) member 1): biochemical pActivity 5.07
- PLIN1 (perilipin 1): biochemical pActivity 5.38
- RECQL (RecQ like helicase): biochemical pActivity 4.45
- HIF1A (hypoxia inducible factor 1 subunit alpha): biochemical pActivity 4.5
- LEF: biochemical pActivity 5.0
- ATP1A1 (ATPase Na+/K+ transporting subunit alpha 1): inhibitor

Compound: Etacrynic acid
